Organism: Homo sapiens
Source: ChEA3 tissue library, cervix
Content: genes co-expressed with the factor in samples of this tissue

Co-expressed genes (300):
SHROOM1, ANKRD13D, CFAP157, GLRA1, CTD-2521M24.13, GNG3, MAST3, CALHM1, RP11-475E11.9, RP11-1021N1.1, AFMID, TRIM67, PDILT, GNRHR2P1, POU2F3, RPSAP6, HMGN1P16, AC005086.2, ATP5MC2P4, CT45A8, GAPDHP68, ZNF683, RP1-203P18.1, RP11-638L3.4, CT45A9,
DNAJB5P1, RNF5P1, MYADML, KLK2, OR2A2, PMF1-BGLAP, ADRB1, KRT18P36, CTD-2062F14.2, HABP2, RP11-788M5.3, AC091493.1, ITGAD, RPS2P45, BCLAF1P2, CBX3P9, MTX1LP, FOXJ1, RP11-350G24.2, NUDT4B, NUDT4P2, RP5-928E24.4, HTATSF1P1, RP11-820K3.2, SLC22A2,
ARHGAP44, DCLRE1C, RPS3AP46, RPL7AP66, PAK5, OPRK1, ICA1L, AC008686.1, AC083899.1, FOXB1, CD3G, HMGB3P24, F8A2, IRX2, MYO3B, LRRC4C, ZNF792, GLDN, USF1, KLHL30, CELF5, GCM1, ASPRV1, TCEANC, MUC17,
UBTFL11, SLC26A4, CACNA1E, EMCN, SYCE1L, SERAC1, SIX3, ZNF66, PPIL6, GRIA4, CNGB1, ZNF385D, ZNF284, TBR1, RP11-325O24.5, ADAM5, LLNLF-187D8.1, CTC1, SPATA4, GDF5, ABC13-48559800H2.1, SLC25A48, TPI1P1, PPARA, SFI1,
MOGAT3, IBA57, METTL16, ELAVL3, NIFKP4, ZNF333, PPIAL4G, CCL26, AMER3, KCNT1, RP11-483G21.3, IPO8P1, LRRC19, FAM27E3, RP11-266L9.1, TIPE1, AC000367.1, RND2, SHANK1, RP11-29H23.5, CDKL1, U2AF1L4, MS4A4E, ZSWIM1, MIR9-1HG,
GPR35, GPM6B, IL1RAPL1, ADAMTS18, DOK2, CPEB1, PSG2, USP27X, PCSK6, KCNMB4, CDH7, AC002310.17, ADCY9, MIGA1, MS4A10, SYCP3, KLHDC1, ENPP1, PAX5, ITPRIPL1, AP1M1, ABC7-42418200C9.1, TNNC1, RP4-569D19.5, PRR15L,
KLK7, GNPTAB, ZNF483, RP11-362F19.2, FAM110D, CACNA1A, LRRC37A, MED15P9, HMGN1P14, FKBP9P1, PDE11A, VAMP2, ODAD3, BTBD7P1, OTUD7A, GPLD1, ZNF286B, FBXL17, CACNA1D, CTD-2165H16.3, LYPD4, FAM234B, RP11-349N19.2, AC074141.3, FAM76A,
HNF1B, RHD, CT55, RIPPLY3, RP11-345J4.3, FAM124A, NKX3-1, RP1-34L19.1, RP11-154D6.2, ANKS4B, AC013470.6, TTLL5, H2BC26, ZNF444, CTD-3105H18.18, MEMO1, NOVA1, RP11-717K11.2, KB-1980E6.2, B9D2, ASGR1, HNF4A, LMO3, GON4L, KXD1,
NOS1AP, STK31, NEUROD1, DPP6, NOVA2, ZNF514, POPDC2, RND1, ZC2HC1C, SLC35G5, AC004386.4, RP11-288C17.1, FOXP2, SCUBE1, ZSCAN4, SRSF4, RP5-994D16.11, MDGA2, MMACHC, DHRS1, GBP1P1, CH507-9B2.1, DPF3, RIMKLBP1, SARDH,
CNDP1, TLCD2, FGF8, DNAH2, TSPOAP1, KLHL34, CNR2, PCNX2, RILP, RP11-628J14.1, TRIM72, BAG4, MASP2, DAPL1, PDLIM2, RP11-24B13.2, RAB12, RP11-484L7.1, ENKD1, DAW1, WBP2NL, SLC36A3, SRGAP2B, SLC60A2P1, KBTBD7,
NGEF, CCNDBP1, COMMD4, BROX, ZNF578, RP11-77H9.1, SCRG1, LINC02898, C9orf78, RBM23, PPM1N, CELF4, PIGX, RP11-451G4.2, EMX2, ERBB3, SUZ12P1, ATP8A2, TMC7, MIXL1, TMEM41A, MSX1, RBM20, ZBTB20, GDPGP1,
SUMO4, SLCO1A2, RREB1, ARIH1, SLC25A42, SULT1A1, SHOX, SPMIP5, LIN52, VRK3, DCAKD, IL12RB1, CDH4, ABCD4, SLC4A1, RUNDC1, ALG14, NOG, SLITRK1, KLHL33, SLC15A1, AC006509.7, RBFOX3, EIF4BP7, EFR3B

Transcription factor: TFAP4 (transcription factor AP-4)
